tRNA (adenine(58)-N1)-methyltransferase activity
Bos taurus, Gene Ontology annotations

Catalysis of the reaction: adenosine(58) in tRNA + S-adenosyl-L-methionine = H+ + N(1)-methyladenosine(58) in tRNA + S-adenosyl-L-homocysteine.

Identifier: GO:0160107
Synonyms: tRNA (adenine(58)-N(1))-methyltransferase activity; tRNA (m(1)A(58)) methyltransferase; tRNA m(1)A(58) methyltransferase
Parent terms: is a tRNA (adenine) methyltransferase activity
Aspect: molecular function
Evidence codes: IBA biological aspect of ancestor; IEA electronic annotation

Genes annotated directly (2):
- TRMT61A (tRNA methyltransferase 61A): enables, IEA; IBA
- TRMT61B (tRNA methyltransferase 61B): enables, IEA; IBA
